Lin_hla-dr cells, Blood
Homo sapiens, singleCellBase

Papers: Large-Scale Human Dendritic Cell Differentiation Revealing Notch-Dependent Lineage Bifurcation and Heterogeneity
Tissue: Blood

Markers, PMID 30110645 (8):
BTLA CADM1 CD1C CLEC4C CX3CR1 HLA-DR IL3RA SIRPA
